Organism: Arabidopsis thaliana
Source: Gene Ontology annotations
Aspect: biological process
Evidence codes: IBA biological aspect of ancestor; IDA direct assay; IEA electronic annotation; IMP mutant phenotype

Genes annotated directly (5):
- GR: acts upstream of or within, IDA | involved in, IEA
- ERD9: acts upstream of or within, IMP PMID:20935176 | involved in, IEA; IBA
- GSTU14: acts upstream of or within, IDA PMID:19174456 | involved in, IEA; IBA
- GSTU27: acts upstream of or within, IDA PMID:19174456 | involved in, IEA; IBA
- GSTU12: acts upstream of or within, IDA PMID:19174456 | involved in, IEA; IBA

Genes annotated directly: involved in, IBA (15):
GSTF6, ATGSTF13, GSTF12, GSTF7, GSTF11, GSTF10, GSTF14, GSTF9, GSTF8, GSTF3, GSTZ1, GSTZ2, GSTF2, GSTF4, GSTF5

Genes annotated directly: involved in, IEA; IBA (25):
GLY3, GSTU1, GSTU10, GSTU11, GSTU13, GSTU15, GSTU16, GSTU18, GSTU19, GSTU2, GSTU20, GSTU21, GSTU22, GSTU23, GSTU24, GSTU25, GSTU26, GSTU28, GSTU3, GSTU4, GSTU5, GSTU6, GSTU7, GSTU8, GSTU9

Genes annotated directly: involved in, IEA (4):
- GGT1
- GGT2 (gamma-glutamyl transpeptidase 2)
- GGT4 (gamma-glutamyl transpeptidase 4)
- GR1

Further genes annotated to more specific terms (13):
GSH2, DHAR3, AT1G19550, GSH1, AT4G17830, AT4G31290, AT5G26220, GGT3, DHAR2, OXP1, DHAR1, AT1G44790, AT5G36270

GO term: glutathione metabolic process
The chemical reactions and pathways involving glutathione, the tripeptide glutamylcysteinylglycine, which acts as a coenzyme for some enzymes and as an antioxidant in the protection of sulfhydryl groups in enzymes and other proteins; it has a specific role in the reduction of hydrogen peroxide (H2O2) and oxidized ascorbate, and it participates in the gamma-glutamyl cycle.
Identifier: GO:0006749
Synonyms: glutathione metabolism
Parent terms: is a modified amino acid metabolic process; is a sulfur compound metabolic process
Child terms with annotated genes: glutathione biosynthetic process (2); glutathione catabolic process (9); ascorbate glutathione cycle (5)
